# GML

Organism: Homo sapiens
Source: Enrichr library BioPlex 2017
Set type: proteins that physically interact with the named protein or belong to its complex
Resource: http://bioplex.hms.harvard.edu/

Genes (24):
TCTN1, ITGA6, CLSTN1, DHFR2, TUBA1A, GAS6, TUBB3, EIF2A, LAMA3, PRKD2, FRAS1, CYB5R3, TMEM67, FAT1, GBF1, LAMB2, ANKRD46, LSS, AAGAB, CNTNAP3, LRIG1, PXDN, UBR4, TUBA4A
